photoreceptor cell maintenance (GO:0045494)
Mus musculus, miEAA, GO Annotations indirect mature

microRNAs (85):
- mmu-let-7b-5p
- mmu-miR-105
- mmu-miR-10a-5p
- mmu-miR-10b-5p
- mmu-miR-1195
- mmu-miR-1199-5p
- mmu-miR-122-5p
- mmu-miR-124-3p
- mmu-miR-125b-2-3p
- mmu-miR-129-5p
- mmu-miR-1306-5p
- mmu-miR-139-5p
- mmu-miR-150-5p
- mmu-miR-15a-5p
- mmu-miR-17-5p
- mmu-miR-181a-5p
- mmu-miR-1946a
- mmu-miR-1955-5p
- mmu-miR-1964-5p
- mmu-miR-1971
- mmu-miR-1981-5p
- mmu-miR-19b-3p
- mmu-miR-1a-3p
- mmu-miR-206-3p
- mmu-miR-212-5p
- mmu-miR-223-3p
- mmu-miR-224-5p
- mmu-miR-24-3p
- mmu-miR-26a-5p
- mmu-miR-291a-3p
- mmu-miR-294-3p
- mmu-miR-295-3p
- mmu-miR-298-5p
- mmu-miR-302a-3p
- mmu-miR-302b-3p
- mmu-miR-302d-3p
- mmu-miR-3059-5p
- mmu-miR-3065-5p
- mmu-miR-3073a-5p
- mmu-miR-3082-5p
- mmu-miR-3089-5p
- mmu-miR-30e-5p
- mmu-miR-3110-5p
- mmu-miR-324-3p
- mmu-miR-329-3p
- mmu-miR-339-5p
- mmu-miR-342-3p
- mmu-miR-344d-3p
- mmu-miR-344e-3p
- mmu-miR-346-5p
- mmu-miR-3474
- mmu-miR-34b-5p
- mmu-miR-350-3p
- mmu-miR-362-3p
- mmu-miR-362-5p
- mmu-miR-378a-3p
- mmu-miR-410-3p
- mmu-miR-425-5p
- mmu-miR-433-3p
- mmu-miR-466f-3p
- mmu-miR-466i-3p
- mmu-miR-466q
- mmu-miR-467f
- mmu-miR-470-5p
- mmu-miR-471-3p
- mmu-miR-488-3p
- mmu-miR-509-5p
- mmu-miR-5101
- mmu-miR-5107-5p
- mmu-miR-5125
- mmu-miR-5127
- mmu-miR-5135
- mmu-miR-541-5p
- mmu-miR-546
- mmu-miR-547-3p
- mmu-miR-582-5p
- mmu-miR-665-3p
- mmu-miR-669m-3p
- mmu-miR-686
- mmu-miR-706
- mmu-miR-709
- mmu-miR-7b-5p
- mmu-miR-804
- mmu-miR-876-5p
- mmu-miR-9-5p
